Mental retardation X-linked syndromic 7
Homo sapiens, Enrichr library Rare Diseases GeneRIF Gene Lists

Set type: genes associated with a disease
Resource: https://www.ncbi.nlm.nih.gov/gene/about-generif

Genes (13):
- ARX (aristaless related homeobox)
- CHM (CHM Rab escort protein)
- CREB1 (cAMP responsive element binding protein 1)
- CUL4B (cullin 4B)
- DLG3 (discs large MAGUK scaffold protein 3)
- FMR1 (fragile X messenger ribonucleoprotein 1)
- FXR1 (FMR1 autosomal homolog 1)
- FXR2 (FMR1 autosomal homolog 2)
- GRM5 (glutamate metabotropic receptor 5)
- JUN (Jun proto-oncogene, AP-1 transcription factor subunit)
- MECP2 (methyl-CpG binding protein 2)
- SLC9A6 (solute carrier family 9 member A6)
- ZCCHC12 (zinc finger CCHC-type containing 12)
